# Beta5 beta6 beta7 and beta8 integrin cell surface interactions

Organism: Mus musculus
Source: NCI-Nature Pathway Interaction Database, Enrichment Map gene sets
Note: members projected from human orthologs

Genes (17):
- Ccn1 (cellular communication network factor 1)
- Edil3 (EGF-like repeats and discoidin I-like domains 3)
- Fbn1 (fibrillin 1)
- Fn1 (fibronectin 1)
- Itga4 (integrin alpha 4)
- Itgav (integrin alpha V)
- Itgb5 (integrin beta 5)
- Itgb6 (integrin beta 6)
- Itgb7 (integrin beta 7)
- Itgb8 (integrin beta 8)
- Madcam1 (mucosal vascular addressin cell adhesion molecule 1)
- Plau (plasminogen activator, urokinase)
- Plaur (plasminogen activator, urokinase receptor)
- Sdc1 (syndecan 1)
- Tgfbr1 (transforming growth factor, beta receptor I)
- Vcam1 (vascular cell adhesion molecule 1)
- Vtn (vitronectin)
